Organism: Homo sapiens
Source: ChEA3, Enrichr query co-occurrence library
Content: the 300 genes that most often appear with the factor in gene lists submitted for enrichment analysis

Co-occurring genes (299):
EGR1, CTDSP2, NCOA3, BHLHE40, PDPK1, COLEC11, PXDN, JUN, TXNIP, DDIT4, CHD6, FOS, PIGU, PRNP, DUSP12, DUSP6, ITM2C, LRIG1, BTG2, AURKB, SOX4, HOOK2, TRAF3, BCL6, CDKN1A,
FANCA, PRKCSH, TCF7L2, HOOK1, CELSR1, PKN1, PITRM1, DNPEP, ZFP36L1, VEGFA, ARRDC3, PTP4A3, NFIA, ZBTB20, HECA, POLR1G, TIA1, OGT, KLF6, KLHL24, RHOB, DDR2, EFNA2, XBP1P1, EPRS1,
CCNG2, ATF3, DLEC1, NFIB, TINAGL1, AHNAK, HHAT, ZSCAN26, ID2, CCND2, SGK1, HOOK3, MXI1, MRTFA, ID3, SOCS2, RREB1, PIK3R1, PLPPR3, NR4A1, POLR1B, ZFHX3, NREP, TCF12, ZEB2,
TSC22D3, TSC22D1, MYC, ID1, POLR2D, VSIG2, FOXO3, AKAP12, ZEB1, DPYSL2, WSB1, JUNB, MLF2, MEF2C, GATD3, DHRS3, ARID5B, SMIM29, FADS1, FN1, RGS2, FLNB, NFAT5, HSPA8, RBM5,
KLF2, ABCC5, GNPDA1, JARID2, SGK3, HYAL1, STAT3, CUX1, CCND1, IRF1, PCDHB16, TOB1, SERPINB8, ZMYND8, PTCH1, SMARCA2, PNISR, IRS2, HIVEP2, LPIN1, SRSF11, RERE, BTG1, TNRC6B, NABP1,
STAT1, ABCA1, HBP1, IVNS1ABP, DHX8, ATP1B1, HNRNPH1, NR4A2, NR1D2, S100A10, CISD2, FUBP1, PHLDA1, NFKBIZ, NEDD4L, BAZ2B, NOCT, CHD9, MELTF, HSPH1, NR3C1, SYNE2, HNRNPU, NOTCH1, DDOST,
SP4, CHEK2, ZFP36, JMJD1C, NFIC, H1-2, KLF10, CCNL2, KLF4, STMN1, NR1D1, CHD7, ZKSCAN8, THBS1, MGAM, IGFBP3, PBX1, GLUL, PDK4, MRPS12, SERPINH1, SVIL, DST, SESN1, FEM1C,
KLF9, ZKSCAN1, KDM5B, FZD9, SMG1, CPEB4, SPARC, CLTC, GC, ANK3, DNMT3A, TNS1, KDM3A, OSER1, HSPB1, CITED2, NDRG1, SERPINE2, DDX17, TUBB2A, FOSL2, IRF2, SRCAP, PTP4A1, TET2,
NKTR, ZMIZ1, ETS2, FBF1, ITPR2, KLF13, SOX9, ADAMTS1, TGIF1, PDE4DIP, ELF2, DMTF1, KLF15, ENC1, OXR1, ABLIM1, CIRBP, NFE2L2, SESN3, TEF, EIF4A2, RBM39, ETV5, CFLAR, LMO4,
PALLD, MSMO1, TFDP2, TENT5A, KDM6B, CELF2, MCM2, DNAJA1, SFPQ, ATF7IP, IGF1R, CSTB, AHR, SSBP2, PRPF38B, MYH9, ST6GAL1, BRWD1, XPO1, HSPA5, BMAL1, BCLAF1, AFF4, MRPS7, PGF,
CREB1, TOP1, ZNF292, KMT2C, APOE, SLC2A1, ITGA6, MARCKSL1, HNRNPA2B1, CHORDC1, TPM1, SYNE1, SF3B1, PFKFB3, FABP5P1, TTC14, MCL1, BACH2, MACF1, CXXC1, FGFR1, NRIP1, MATR3, PDCD4, STK17B,
KDM7A, SREBF1, HIF1A, PLK2, IGFBP4, KLF3, MTUS1, MKNK2, TIMP3, KHSRP, TUBA1A, GTF2I, CLCN3, RAB34, PLAGL1, CTSB, CA2, SKIL, SORL1, ATRX, PRP4K, JUND, RHOBTB1, ARID4B

Transcription factor: ZKSCAN3 (zinc finger with KRAB and SCAN domains 3)
